# PD230500

Organism: Homo sapiens
Source: Probes & Drugs

Targets (6):
- ALOX12 (arachidonate 12-lipoxygenase, 12S type): biochemical pActivity 4.7
- HSD17B10 (hydroxysteroid 17-beta dehydrogenase 10): biochemical pActivity 5.0
- HPGD (15-hydroxyprostaglandin dehydrogenase): biochemical pActivity 5.0
- ALDH1A1 (aldehyde dehydrogenase 1 family member A1): biochemical pActivity 5.05
- MAPK1 (mitogen-activated protein kinase 1): biochemical pActivity 4.5
- ALOX15 (arachidonate 15-lipoxygenase): biochemical pActivity 5.8
